# increased T cell number

Organism: Mus musculus
Source: Mouse Genome Informatics, Mammalian Phenotype annotations of single-gene genotypes
Further genes annotated only to more specific terms: 368

greater than normal T cell numbers

Genes whose perturbation gives this phenotype (102):
- Ppia (peptidylprolyl isomerase A): Ppia<tm1Lubn>/Ppia<tm1Lubn> PMID:15308100
- Dgka (diacylglycerol kinase, alpha): Dgka<tm1Xpz>/Dgka<tm1Xpz> PMID:17028587
- Nras (Nras proto-oncogene, GTPase): Nras<tm1.1Emfu>/Nras<tm1.1Emfu> PMID:22876308
- Ncf2 (neutrophil cytosolic factor 2): Ncf2<tm1b(EUCOMM)Wtsi>/Ncf2<tm1b(EUCOMM)Wtsi> PMID:28471497; Ncf2<tm1b(EUCOMM)Wtsi>/Ncf2<+> PMID:28471497
- Rel (Rel proto-oncogene, NFKB subunit): Rel<M1Btlr>/Rel<M1Btlr>; Rel<M1Btlr>/Rel<+>
- Fos (Fos proto-oncogene, AP-1 transcription factor subunit): Fos<tm1Wag>/Fos<tm1Wag> PMID:1465144
- Csf1 (colony stimulating factor 1 (macrophage)): Csf1<tm1.2Sabw>/Csf1<tm1.2Sabw> PMID:21958845
- Prkdc (protein kinase, DNA activated, catalytic polypeptide): Prkdc<m18Btlr>/Prkdc<m18Btlr>
- Il25 (interleukin 25): Il25<tm1Dart>/Il25<tm1Dart> PMID:17200411
- Lyn (Lyn proto-oncogene, Src family tyrosine kinase): Lyn<mld4>/Lyn<mld4> PMID:19201855; Lyn<tm1Ard>/Lyn<tm1Ard> PMID:19201855
- Tpp2 (tripeptidyl peptidase II): Tpp2<tm1.1Gnie>/Tpp2<tm1.1Gnie> PMID:18362329
- Itgb2 (integrin beta 2): Itgb2<tm1Bay>/Itgb2<tm1Bay> PMID:14634077; Itgb2<tm1.1Arte>/Itgb2<tm1.1Arte> PMID:23823319
- Duoxa2 (dual oxidase maturation factor 2): Duoxa2<tm1b(KOMP)Wtsi>/Duoxa2<tm1b(KOMP)Wtsi>
- Chst1 (carbohydrate sulfotransferase 1): Chst1<tm1(KOMP)Vlcg>/Chst1<tm1(KOMP)Vlcg> PMID:23254996
- Il2 (interleukin 2): Il2<tm1Hor>/Il2<tm1Hor> PMID:12391195
- Galr2 (galanin receptor 2): Galr2<Gt(OST105469)Lex>/Galr2<Gt(OST105469)Lex>
- Cdkn1b (cyclin dependent kinase inhibitor 1B): Cdkn1b<tm1Kin>/Cdkn1b<tm1Kin> PMID:8646779
- Foxp3 (forkhead box P3): Foxp3<tm5.2Ayr>/Foxp3<tm5.2Ayr> PMID:20072126
- Ctla4 (cytotoxic T-lymphocyte-associated protein 4): Ctla4<tm1Shr>/Ctla4<tm1Shr> PMID:7584144
- Bcl10 (B cell leukemia/lymphoma 10): Bcl10<m1Btlr>/Bcl10<m1Btlr>
- Ace (angiotensin I converting enzyme): Ace<tm6Keb>/Ace<tm6Keb> PMID:17525278
- B3gnt6 (UDP-GlcNAc:betaGal beta-1,3-N-acetylglucosaminyltransferase 6): B3gnt6<tm1Lx>/B3gnt6<tm1Lx> PMID:17517967
- Ffar2 (free fatty acid receptor 2): Ffar2<tm1Dgen>/Ffar2<tm1Dgen> PMID:19865172
- Cd274 (CD274 antigen): Cd274<tm1Lpc>/Cd274<tm1Lpc> PMID:18825752
- Bpi (bactericidal permeablility increasing protein): Bpi<tm1.1Buls>/Bpi<tm1.1Buls> PMID:38457343
- Spta1 (spectrin alpha, erythrocytic 1): Spta1<sph-ha>/Spta1<sph-ha> PMID:1934076
- Ccr7 (C-C motif chemokine receptor 7): Ccr7<tm1Rfor>/Ccr7<tm1Rfor> PMID:10520991
- Pax5 (paired box 5): Pax5<tm1Mbu>/Pax5<tm1Mbu> PMID:8790871; Pax5<m1Btlr>/Pax5<m1Btlr>
- Ptpn22 (protein tyrosine phosphatase, non-receptor type 22 (lymphoid)): Ptpn22<tm1.1Kas>/Ptpn22<tm1.1Kas> PMID:21841778
- Gadd45a (growth arrest and DNA-damage-inducible 45 alpha): Gadd45a<tm1Ajf>/Gadd45a<tm1Ajf> PMID:11970874
- Tmem127 (transmembrane protein 127): Tmem127<tm1(KOMP)Wtsi>/Tmem127<tm1(KOMP)Wtsi>
- Ccr6 (C-C motif chemokine receptor 6): Ccr6<tm1Lira>/Ccr6<tm1Lira> PMID:10843382
- Gnai2 (G protein subunit alpha i2): Gnai2<tm1Lbi>/Gnai2<tm1Lbi> PMID:8613481
- Vav1 (vav guanine nucleotide exchange factor 1): Vav1<m1Anu>/Vav1<m1Anu>
- Def6 (differentially expressed in FDCP 6): Def6<Gt(OST307148)Lex>/Def6<Gt(OST307148)Lex> PMID:16470246
- Tcra (T cell receptor alpha chain): Tcra<tm1Mjo>/Tcra<tm1Mjo> PMID:7991563
- Nedd4 (neural precursor cell expressed, developmentally down-regulated 4): Nedd4<Gt(XA209)Byg>/Nedd4<Gt(XA209)Byg> PMID:18931680; Nedd4<Gt(XB398)Byg>/Nedd4<Gt(XB398)Byg> PMID:18931680
- Spi1 (Spi-1 proto-oncogene): Spi1<tm1.3Dgt>/Spi1<tm1.3Dgt> PMID:16311598
- Pttg1 (pituitary tumor-transforming gene 1): Pttg1<tm1Sme>/Pttg1<tm1Sme> PMID:11682618
- Nfkb2 (nuclear factor of kappa light polypeptide gene enhancer in B cells 2, p49/p100): Nfkb2<tm1Sbn>/Nfkb2<tm1Sbn> PMID:9432973; Nfkb2<m3Btlr>/Nfkb2<m3Btlr>; Nfkb2<M4Btlr>/Nfkb2<M4Btlr>
- Fasl (Fas ligand): Fasl<gld>/Fasl<gld>; Fasl<gld>/Fasl<gld> PMID:19794494
- Arid5a (AT-rich interaction domain 5A): Arid5a<tm1Rnis>/Arid5a<tm1Rnis> PMID:23676272
- Nfatc2 (nuclear factor of activated T cells, cytoplasmic, calcineurin dependent 2): Nfatc2<tm1Srf>/Nfatc2<tm1Srf> PMID:9442388
- Zfyve16 (zinc finger, FYVE domain containing 16): Zfyve16<tm2a(KOMP)Wtsi>/Zfyve16<tm2a(KOMP)Wtsi> PMID:29247407
- Cds2 (CDP-diacylglycerol synthase 2): Cds2<Gt(OST184358)Lex>/Cds2<+>
- Fnip1 (folliculin interacting protein 1): Fnip1<m2Btlr>/Fnip1<m2Btlr>
- Mir181d (microRNA 181d): Mir181d<tm1.1Oers>/Mir181d<tm1.1Oers> PMID:24416377
- Rasgrp1 (RAS guanyl releasing protein 1): Rasgrp1<lag>/Rasgrp1<lag> PMID:12932358
- Birc3 (baculoviral IAP repeat-containing 3): Birc3<tm1Jda>/Birc3<tm1Jda> PMID:21048983
- Arid4a (AT-rich interaction domain 4A): Arid4a<tm1Alb>/Arid4a<tm1Alb> PMID:18728284
- Card11 (caspase recruitment domain family, member 11): Card11<M7Btlr>/Card11<M7Btlr>; Card11<m8Btlr>/Card11<m8Btlr>; Card11<em1(IMPC)Ccpcz>/Card11<em1(IMPC)Ccpcz>
- Cpap (centrosome assembly and centriole elongation protein): Cpap<tm1a(EUCOMM)Wtsi>/Cpap<tm1a(EUCOMM)Wtsi> PMID:23166506
- Dnajc3 (DnaJ heat shock protein family (Hsp40) member C3): Dnajc3<m1Btlr>/Dnajc3<m1Btlr>
- Ltbr (lymphotoxin B receptor): Ltbr<tm1Kpf>/Ltbr<tm1Kpf> PMID:9697836
- Ccr9 (C-C motif chemokine receptor 9): Ccr9<tm1.1Mal>/Ccr9<tm1.1Mal> PMID:11675330
- Cblif (cobalamin binding intrinsic factor): Cblif<tm1a(KOMP)Wtsi>/Cblif<tm1a(KOMP)Wtsi> PMID:27329747
- Ppp5c (protein phosphatase 5, catalytic subunit): Ppp5c<tm1a(EUCOMM)Wtsi>/Ppp5c<tm1a(EUCOMM)Wtsi> PMID:24652767
- Ikzf1 (IKAROS family zinc finger 1): Ikzf1<m1Btlr>/Ikzf1<m1Btlr>; Ikzf1<m3Btlr>/Ikzf1<m3Btlr>
- Tcrg (T cell receptor gamma chain): Tcrg<tm1Scar>/Tcrg<tm1Scar> PMID:16034115
- Bcl2l11 (BCL2 like 11): Bcl2l11<tm1.1Ast>/Bcl2l11<tm1.1Ast> PMID:10576740
- Klhl6 (kelch-like 6): Klhl6<m1Btlr>/Klhl6<m1Btlr>; Klhl6<m2Btlr>/Klhl6<m2Btlr>; Klhl6<M8Btlr>/Klhl6<M8Btlr>; 1 more
- Rhoh (ras homolog family member H): Rhoh<tm1Brak>/Rhoh<tm1Brak> PMID:17119112
- Mysm1 (myb-like, SWIRM and MPN domains 1): Mysm1<tm1a(KOMP)Wtsi>/Mysm1<tm1a(KOMP)Wtsi>
- Ebf1 (early B cell factor 1): Ebf1<m1Btlr>/Ebf1<m1Btlr>; Ebf1<m2Btlr>/Ebf1<m2Btlr>; Ebf1<M3Btlr>/Ebf1<M3Btlr>
- Cdkn2c (cyclin dependent kinase inhibitor 2C): Cdkn2c<tm1Yxi>/Cdkn2c<tm1Yxi> PMID:9744866
- Entpd1 (ectonucleoside triphosphate diphosphohydrolase 1): Entpd1<tm1a(EUCOMM)Wtsi>/Entpd1<tm1a(EUCOMM)Wtsi>
- Rassf5 (Ras association (RalGDS/AF-6) domain family member 5): Rassf5<tm1Kina>/Rassf5<tm1Kina> PMID:21194982
- Socs4 (suppressor of cytokine signaling 4): Socs4<m1Nch>/Socs4<m1Nch> PMID:24809749
- Il10 (interleukin 10): Il10<tm1.1Roer>/Il10<tm1.1Roer> PMID:19620304
- Prmt3 (protein arginine N-methyltransferase 3): Prmt3<tm1a(EUCOMM)Wtsi>/Prmt3<tm1a(EUCOMM)Wtsi> PMID:24652767
- Stat1 (signal transducer and activator of transcription 1): Stat1<m5Btlr>/Stat1<m5Btlr>
- Tom1l2 (target of myb1-like 2 (chicken)): Tom1l2<Gt(XG909)Byg>/Tom1l2<Gt(XG909)Byg> PMID:18343975
- Bahd1 (bromo adjacent homology domain containing 1): Bahd1<tm2b(KOMP)Wtsi>/Bahd1<+>
- Lect2 (leukocyte cell-derived chemotaxin 2): Lect2<tm1Ymg>/Lect2<tm1Ymg> PMID:15210819
- Ptprc (protein tyrosine phosphatase receptor type C): Ptprc<tm1Weis>/Ptprc<tm1Weis> PMID:11163182
- Tnfaip8l2 (tumor necrosis factor, alpha-induced protein 8-like 2): Tnfaip8l2<tm1Yhcn>/Tnfaip8l2<tm1Yhcn> PMID:18455983
- St3gal2 (ST3 beta-galactoside alpha-2,3-sialyltransferase 2): St3gal2<tm1Jxm>/St3gal2<tm1Jxm> PMID:23118208
- Ifng (interferon gamma): Ifng<tm1.1Hayg>/Ifng<tm1.1Hayg> PMID:25342713
- Fcmr (Fc fragment of IgM receptor): Fcmr<tm1Ohno>/Fcmr<tm1Ohno> PMID:22984178
- Akap9 (A kinase anchor protein 9): Akap9<tm1a(KOMP)Wtsi>/Akap9<+> PMID:24652767
- Dcaf15 (DDB1 and CUL4 associated factor 15): Dcaf15<tm1a(EUCOMM)Hmgu>/Dcaf15<tm1a(EUCOMM)Hmgu>
- Smc3 (structural maintenance of chromosomes 3): Smc3<tm1a(EUCOMM)Wtsi>/Smc3<+> PMID:23870131
- Dgkz (diacylglycerol kinase zeta): Dgkz<tm1Gak>/Dgkz<tm1Gak> PMID:17028587
- E2f1 (E2F transcription factor 1): E2f1<tm1Meg>/E2f1<tm1Meg> PMID:15470032
- Ccl21a (C-C motif chemokine ligand 21 (serine)): plt/plt PMID:9022021
- Aire (autoimmune regulator): Aire<tm1.1Doi>/Aire<tm1.1Doi> PMID:12376594
- Ptcra (pre T cell antigen receptor alpha): Ptcra<tm1.1Shoy>/Ptcra<tm1.1Shoy> PMID:21030681
- S1pr2 (sphingosine-1-phosphate receptor 2): S1pr2<tm1Rlp>/S1pr2<tm1Rlp> PMID:21642988; S1pr2<tm1Ajml>/S1pr2<tm1Ajml> PMID:19903857
- Havcr1 (hepatitis A virus cellular receptor 1): Havcr1<tm1Kuch>/Havcr1<tm1Kuch> PMID:22773818
- Elk4 (ETS transcription factor ELK4): Elk4<tm1a(EUCOMM)Wtsi>/Elk4<tm1a(EUCOMM)Wtsi>
- Tlr2 (toll-like receptor 2): Tlr2<tm1Aki>/Tlr2<tm1Aki> PMID:16461338
- Prkcb (protein kinase C, beta): Prkcb<M4Btlr>/Prkcb<M4Btlr>
- Usp42 (ubiquitin specific peptidase 42): Usp42<tm2a(EUCOMM)Wtsi>/Usp42<tm2a(EUCOMM)Wtsi> PMID:24652767
- Lgals2 (lectin, galactose-binding, soluble 2): Lgals2<tm1.1Cfg>/Lgals2<tm1.1Cfg> PMID:23118208
- Dock10 (dedicator of cytokinesis 10): Dock10<tm1a(EUCOMM)Hmgu>/Dock10<tm1a(EUCOMM)Hmgu> PMID:27502165
- Tnfsf13b (tumor necrosis factor (ligand) superfamily, member 13b): Tnfsf13b<tm1Cleg>/Tnfsf13b<tm1Cleg> PMID:11520463; Tnfsf13b<M1Btlr>/Tnfsf13b<M1Btlr>; Tnfsf13b<M1Btlr>/Tnfsf13b<+>
- Prkch (protein kinase C, eta): Prkch<tm1.2Gasc>/Prkch<tm1.2Gasc> PMID:22155788
- Fam3a (FAM3 metabolism regulating signaling molecule A): Fam3a<em1Cya>/Fam3a<em1Cya> PMID:28562339
- Tnfrsf21 (tumor necrosis factor receptor superfamily, member 21): Tnfrsf21<tm1Vmd>/Tnfrsf21<tm1Vmd> PMID:11714751
- Zc3h12c (zinc finger CCCH type containing 12C): Zc3h12c<tm2d(EUCOMM)Hmgu>/Zc3h12c<tm2d(EUCOMM)Hmgu> PMID:31126966
- Lat (linker for activation of T cells): Lat<tm3.1Mal>/Lat<tm3.1Mal> PMID:12970761
- Vcam1 (vascular cell adhesion molecule 1): Vcam1<tm1Dmil>/Vcam1<tm1Dmil> PMID:11375415

Identifier: MP:0005015
Synonyms: increased T cell count; increased T-cell count
Parent terms: is a increased lymphocyte cell number; is a abnormal T cell number
Child terms with annotated genes: increased thymocyte number (33); increased activated T cell number (29); increased regulatory T cell number (55); increased double-negative T cell number (70); increased double-positive T cell number (30); increased NK T cell number (45); increased memory T cell number (124); increased single-positive T cell number (42); increased gamma-delta T cell number (31); increased alpha-beta T cell number (302); increased T-helper cell number (55)
